Organism: Bos taurus
Source: Gene Ontology annotations
Aspect: cellular component
Evidence codes: IEA electronic annotation

Genes annotated directly (1):
- PDE6A: part of, IEA

GO term: rod photoreceptor phosphodiesterase 6 complex
A heterotetrameric cGMP phosphodiesterase complex found in the disc membranes of rod photoreceptor outer segments. It consists of two catalytic subunits, PDE6A and PDE6B, and two inhibitory gamma-subunits, PDE6G. In response to activation by transducin, the complex hydrolyzes cyclic GMP, thereby mediating the light-induced closure of cGMP-gated ion channels during rod phototransduction.
Identifier: GO:7770030
Synonyms: rod PDE6 complex; rod photoreceptor PDE6 complex
Parent terms: is a membrane protein complex; part of rod photoreceptor disc membrane
